# Endothelial cell, Hypothalamus

Organism: Mus musculus
Source: CellMarker 2.0
Tissue: Hypothalamus
Condition: normal

Marker genes (4):
- Cldn5 (claudin 5): experiment (PMID 35387656)
- Fn1 (fibronectin 1): experiment (PMID 33685491)
- Ly6c1 (lymphocyte antigen 6 family member C1): experiment (PMID 35387656)
- Ptprb (protein tyrosine phosphatase receptor type B): experiment (PMID 35387656)

Cell Ontology: CL:0000115
Papers: Giotto: a toolbox for integrative analysis and visualization of spatial expression data. Genome biology 2021 (PMID 33685491) | Single-cell transcriptomics of the ventral posterolateral nucleus-enriched thalamic regions from HSV-9-infected mice reveal a novel microglia/microglia-like transcriptional response. Journal of neuroinflammation 2022 (PMID 35387656)
